Kinome_1185
Homo sapiens, DSigDB

Evidence: kinase inhibitor profiling, Roche panel

Targets (1):
- ROCK1 (Rho associated coiled-coil containing protein kinase 1): Ki 0.794328 nM
